Organism: Drosophila melanogaster
Source: Alliance of Genome Resources disease annotations
Evidence codes: IEA electronic annotation

Associated genes (2):
- qua (quail): implicated via orthology, IEA based on AVIL (Hsa)
- Gel (Gelsolin): implicated via orthology, IEA based on AVIL (Hsa)

Disease: nephrotic syndrome type 21
A familial nephrotic syndrome characterized by onset of rapidly, progressive kidney dysfunction in the first year of life, proteinuria, and diffuse mesangial sclerosis that has material basis in homozygous or compound heterozygous mutation in the AVIL gene on chromosome 12q14.1.
Identifier: DOID:0112267
Synonyms: AVIL-RELATED CONDITION; NPHS21
Parent terms: is a autosomal recessive disease; is a familial nephrotic syndrome
